# Erectile dysfunction

Organism: Homo sapiens
Source: DisGeNET, curated associations
Class: Disease or Syndrome

Associated genes (10):
- NOS3 (nitric oxide synthase 3): score 0.60; CTD; 2 papers
- EDN1 (endothelin 1): score 0.52; CTD; 1 papers
- BCL2 (BCL2 apoptosis regulator): score 0.51; CTD; 1 papers
- BCL2L1 (BCL2 like 1): score 0.50; CTD; 1 papers
- EDNRA (endothelin receptor type A): score 0.50; CTD; 1 papers
- VEGFA (vascular endothelial growth factor A): score 0.34; CTD; 1 papers
- SHBG (sex hormone binding globulin): score 0.33; CTD; 1 papers
- PRL (prolactin): score 0.30; CTD; 5 papers
- VIP (vasoactive intestinal peptide): score 0.30; CTD; 1 papers
- GRIN3A (glutamate ionotropic receptor NMDA type subunit 3A): score 0.30; CTD; 1 papers

UMLS: C0242350
